Organism: Candida albicans SC5314
Source: Gene Ontology annotations
Aspect: biological process
Evidence codes: IEA electronic annotation

Genes annotated directly (1):
- IRE1 (bifunctional endoribonuclease/protein kinase): acts upstream of or within, IEA

Further genes annotated to more specific terms (14):
CAALFM_C103360WA, CAALFM_C111900CA, CAALFM_C206200CA, CAALFM_C302290WA, CAALFM_C504640CA, CAALFM_C603290WA, CAALFM_C603380WA, CAALFM_CR03350CA, DOM34, GCN5, GIS2, RPB7, SKY1, TOR1

GO term: positive regulation of gene expression
Any process that increases the frequency, rate or extent of gene expression. Gene expression is the process in which a gene's coding sequence is converted into a mature gene product (protein or RNA).
Identifier: GO:0010628
Parent terms: is a regulation of gene expression; is a positive regulation of macromolecule biosynthetic process
Regulates: positively regulates gene expression
Child terms with annotated genes: negative regulation of heterochromatin formation (1); positive regulation of RNA splicing (1); positive regulation of translation (7); positive regulation of gene expression, epigenetic (3); negative regulation of mRNA catabolic process (2)
